Pathway: Nicotinate metabolism
Species: Rattus norvegicus
Database: Reactome, Enrichment Map gene sets
Identifier: 10184993
Note: members projected from human orthologs

Genes (21):
- Nt5e (5' nucleotidase, ecto)
- Cd38 (CD38 molecule)
- Nmnat3 (nicotinamide nucleotide adenylyltransferase 3)
- Nudt12 (nudix hydrolase 12)
- Bst1 (bone marrow stromal cell antigen 1)
- Nmnat2 (nicotinamide nucleotide adenylyltransferase 2)
- Nmrk1 (nicotinamide riboside kinase 1)
- Nampt (nicotinamide phosphoribosyltransferase)
- Nadk (NAD kinase)
- Naxe (NAD(P)HX epimerase)
- Nnmt (nicotinamide N-methyltransferase)
- Rnls (renalase, FAD-dependent amine oxidase)
- Slc5a8 (solute carrier family 5 member 8)
- Slc22a13 (solute carrier family 22 member 13)
- Nadk2 (NAD kinase 2, mitochondrial)
- Slc25a51 (solute carrier family 25, member 51)
- Qprt (quinolinate phosphoribosyltransferase)
- Naxd (NAD(P)HX dehydratase)
- Naprt (nicotinate phosphoribosyltransferase)
- Nadsyn1 (NAD synthetase 1)
- Nmnat1 (nicotinamide nucleotide adenylyltransferase 1)
